# regulation of secretion by cell

Organism: Homo sapiens
Source: Harmonizome dataset GO Biological Process Annotations 2023
Set type: biological process
Association: gene-biological process associations from curated gene annotations
Measurement: association by literature curation

Any process that modulates the frequency, rate or extent of secretion by cell. (Gene Ontology, GO_1903530)

Genes (65):
RAB8B RAB3B CCKAR RAB12 SAA1 CPLX1 SEPTIN2 SCG5 RAB13 ARFIP1 RAB33B RAB26 CPLX4 DNAJC1 ANXA1 CPLX3 RAB3D FMR1 MEF2C SYN1 STX4 VAMP8 STXBP5 RAB8A P3H1
STXBP5L FER1L4 RIC1 INS OTOF CAMK2A APEX1 RHBDF2 CPLX2 SEPTIN5 DYSF LGI3 RIMS1 NSF KCNMB4 SNCAIP SYT1 MCTP1 RIMS2 RAB21 TPCN2 CHRNB4 SEPTIN1 HTR1A RHBDF1
MCTP2 LLGL2 HCRT RALA FER1L5 LLGL1 SEPTIN4 VAMP3 RAB3A CASK CPLANE2 RAB3C MYOF SIRT6 VAMP2

Link: http://amigo.geneontology.org/amigo/term/GO_1903530
